Gene set: Small Pharyngeal Arch MP:0006346
Species: Mus musculus
Database: Enrichr library MGI Mammalian Phenotype Level 4 2024
Set type: genes associated with a phenotype
Resource: http://www.informatics.jax.org/

Genes (14):
Arid3b Cdh5 Ctnnb1 Efnb2 Itgav Kif3a Lemd2 Tbx1 Notch1 Otulin Ovol2 Ripply3 Ubr5 Uhrf1
